Organism: Homo sapiens
Source: Harmonizome dataset GO Biological Process Annotations 2025
Set type: biological process
Association: gene-biological process associations from curated gene annotations
Measurement: association by literature curation

Genes (54):
- ABL1 (ABL proto-oncogene 1, non-receptor tyrosine kinase)
- AKAP9 (A-kinase anchoring protein 9)
- ANKRD53 (ankyrin repeat domain 53)
- ARL2 (ARF like GTPase 2)
- CAMSAP1 (calmodulin regulated spectrin associated protein 1)
- CAMSAP2 (calmodulin regulated spectrin associated protein family member 2)
- CAMSAP3 (calmodulin regulated spectrin associated protein family member 3)
- CAV3 (caveolin 3)
- CDH5 (cadherin 5)
- CDK5R1 (cyclin dependent kinase 5 regulatory subunit 1)
- CDK5RAP2 (CDK5 regulatory subunit associated protein 2)
- CLASP1 (cytoplasmic linker associated protein 1)
- CLASP2 (cytoplasmic linker associated protein 2)
- CLIP1 (CAP-Gly domain containing linker protein 1)
- CLIP3 (CAP-Gly domain containing linker protein 3)
- DCTN1 (dynactin subunit 1)
- DYRK1A (dual specificity tyrosine phosphorylation regulated kinase 1A)
- EML2 (EMAP like 2)
- FES (FES proto-oncogene, tyrosine kinase)
- GBA2 (glucosylceramidase beta 2)
- HAUS1 (HAUS augmin like complex subunit 1)
- HAUS2 (HAUS augmin like complex subunit 2)
- HAUS3 (HAUS augmin like complex subunit 3)
- HAUS4 (HAUS augmin like complex subunit 4)
- HAUS5 (HAUS augmin like complex subunit 5)
- HAUS6 (HAUS augmin like complex subunit 6)
- HAUS7 (HAUS augmin like complex subunit 7)
- HAUS8 (HAUS augmin like complex subunit 8)
- INPP5J (inositol polyphosphate-5-phosphatase J)
- KIF21A (kinesin family member 21A)
- MAPRE1 (microtubule associated protein RP/EB family member 1)
- MAPRE3 (microtubule associated protein RP/EB family member 3)
- MAPT (microtubule associated protein tau)
- METAP2 (methionyl aminopeptidase 2)
- NAV3 (neuron navigator 3)
- NME7 (NME/NM23 family member 7)
- NUMA1 (nuclear mitotic apparatus protein 1)
- OCLN (occludin)
- PKN1 (protein kinase N1)
- PRUNE1 (prune exopolyphosphatase 1)
- PSRC1 (proline and serine rich coiled-coil 1)
- RNASE1 (ribonuclease A family member 1, pancreatic)
- RPS3 (ribosomal protein S3)
- SKA1 (spindle and kinetochore associated complex subunit 1)
- SLAIN1 (SLAIN family member 1)
- SLAIN2 (SLAIN family member 2)
- SLTM (SAFB like transcription modulator)
- SNCA (synuclein alpha)
- STMN1 (stathmin 1)
- STMN2 (stathmin 2)
- TBCD (tubulin folding cofactor D)
- TOGARAM1 (TOG array regulator of axonemal microtubules 1)
- TUBB4A (tubulin beta 4A class IVa)
- VTA1 (vesicle trafficking 1)

Set: regulation of microtubule polymerization
Any process that modulates the frequency, rate or extent of microtubule polymerization. (Gene Ontology, GO_0031113)
Link: http://amigo.geneontology.org/amigo/term/GO:0031113
